# arrhythmogenic right ventricular dysplasia 5

Organism: Rattus norvegicus
Source: Alliance of Genome Resources disease annotations
Evidence codes: IEA electronic annotation

An arrhythmogenic right ventricular dysplasia that has material basis in heterozygous mutation in the TMEM43 gene on chromosome 3p25.

Associated genes (3):
- Rpsa (ribosomal protein SA): implicated via orthology, IEA based on Rpsa (Mmu)
- Rpsa-ps4 (ribosomal protein SA, pseudogene 4): implicated via orthology, IEA based on Rpsa (Mmu)
- Tmem43 (transmembrane protein 43): implicated via orthology, IEA based on TMEM43 (Hsa), Tmem43 (Dme)

Identifier: DOID:0110074
Synonyms: arrhythmogenic right ventricular cardiomyopathy 5; ARRHYTHMOGENIC RIGHT VENTRICULAR CARDIOMYOPATHY, TYPE 5; arrhythmogenic right ventricular dysplasia, type 5; ARVC5; ARVD5; familial arrhythmogenic right ventricular dysplasia 5
Parent terms: is a arrhythmogenic right ventricular cardiomyopathy; is a autosomal dominant disease
